Fusarium graminearum: curated Gene Ontology annotations
Source: UniProt-GOA
Evidence codes: TAS traceable author statement

cell integrity MAPK cascade (biological process, GO:0000196)
- MGV1 (Mitogen-activated protein kinase): involved in, TAS PMID:37278525

polyketide biosynthetic process (biological process, GO:0030639)
- PKS11 (Ketosynthase family 3 (KS3) domain-containing protein): involved in, TAS PMID:16278459
- PKS5 (Ketosynthase family 3 (KS3) domain-containing protein): involved in, TAS PMID:16278459
- PKS2 (Ketosynthase family 3 (KS3) domain-containing protein): involved in, TAS PMID:16278459
- PKS7 (Ketosynthase family 3 (KS3) domain-containing protein): involved in, TAS PMID:16278459
- PKS6 (Ketosynthase family 3 (KS3) domain-containing protein): involved in, TAS PMID:16278459

MAP kinase activity (molecular function, GO:0004707)
- MGV1: enables, TAS PMID:12423017; enables, TAS PMID:30603875

histone acetyltransferase activity (molecular function, GO:0004402)
- FUG_LOCUS431635 (histone acetyltransferase): enables, TAS PMID:37504517
